Transcription factor: ZNF691 (zinc finger protein 691)
Species: Homo sapiens
Database: ChEA3 tissue library, all tissues
Content: genes co-expressed with the factor in samples of this tissue

Co-expressed genes (300):
RP11-39E3.5, CASD1, SLC4A1APP1, SPATA25, ADSL, HNRNPA1P35, TYW2, RAN, FGF16, OIP5, RTCB, ARHGEF33, PSMB6, TIMM13, HSPE1, PSMB5, MRPL21, ABHD17AP3, LDHB, SUMO2, POLR3G, C14orf119, NME7, ZNF807P, MSH2,
NOP16, TIMCC, H2AZ1, TMEM177, GPANK1, NR6A1, SUMO1, VPS25, RBM4, CDC123, EEF1DP2, SMIM26, APEX1, L1TD1, ILF2, COA4, TERF1, SNRPC, EN1, RBPMS2, ERC2, CHCHD4, RP11-277E18.2, SKIL, NAE1,
RFC3, RP11-411B6.6, MRPL27, UBE2T, HMGB1, B3GNT7, RP11-355K23B.1, RPUSD3, GMNN, TOMM5, AK4, PSMA3, SSBP1, TBCK, TRAPPC2L, POLR2G, AC006033.22, RP11-240B13.2, MTF2, LSM6, MYPOP, ZFP42, POP7, CRIPTO3, FTH1P22,
NPIPA5, EXOSC3, IGHV4-31, CNMD, FAM86FP, MTND1P15, GINS2, SNRPD2, SNRPA1, PPIL1, CRIPTO, CCDC22, MAIP1, PLGRKT, LSM3, PLRG1, TRIM59, PRDX3, MTND2P26, TARBP2, HNRNPCP2, FRS3, IDH1, SNRPN, USP44,
RP11-694I15.7, MIF, TIMM8A, MRPL11, CHCHD1, ERG28, SLC25A14, PSAT1, ULBP3, AIMP2, KPNA2, PSMB1, MAD2L1, MRPL50, MRPL15, CXADR, SNRNP40, ORC3, BUB3, GLMN, TBL2, MAD2L2, NDUFC1, BOP1, DCAF13,
ANKRD18CP, SNRPG, RP11-1012A1.4, NSL1, EXOSC5, TIMM23, WDR18, ZNF724, PGAP2, TTC4, TATDN2P1, NHP2, NPM1, JADE1, SIVA1, CNPY1, SRP9, RP11-80H18.3, SAAL1, HAUS7, TRMT10C, TUBBP2, TCEAL8, LSM12, IGHJ2P,
SEPTIN14P2, RPSAP76, ZBTB26, GSPT2, NCAPH2, EEF1E1, HMGB3, AIMP1P1, PSMA2, MRPL20, HMGN3, PSMD14, SNRPE, BCS1L, HSD17B10, COA6, THOC3, PMS2P1, FASTKD5, PSPHP1, PFDN1, TMX1, PSPH, MCM5, CACYBP,
SRPK2P1, KCTD14, OSTC, NANOGP8, ACTL6A, ATP6V1F, PMS2P7, PAICS, PPAT, AASS, DENR, HELLS, MINAR1, RP11-307P22.1, CCNB1, EIF4E, CKS1B, PDHB, VBP1, PSMD11, RP11-15H20.8, FKBP3, NME6, SF3A3, SINHCAF,
ARHGAP19-SLIT1, PEX3, HNRNPC, DNAJC8, MRPL46, HDDC2, HNRNPA1L3, PRDX1, BTBD8, TIMM10, PRIMPOL, SNRNP25, TIMM8B, CLP1, PRMT5, NTHL1, POMP, RTRAF, TSTD1, BRCA2, SSB, MRPL54, IQCJ, RIDA, ACAT2,
ANP32E, PREB, MAGOHB, UTP11, EMG1, RP11-178D12.2, CKS2, LAMTOR4, C4orf46, SP4, UBE2G1, MFAP2, CNIH4, CIAO2A, TUBGCP3, MIS18A, FOXA3, CDC27P1, HACL1, AC016577.1, HAUS1, NANOG, CA5BP1, CTD-2014N11.1, PSMC5,
ATP5MC1, PKIA, ATP5PO, MRPL51, MTG1, NME1, MANBAL, PIMREG, GTF3C6, EXOSC7, NOB1, UQCRH, PUM3, LARP7, ABHD17AP1, BCCIP, CCT6A, YTHDF2, TMEM97, ABCE1, NDUFS8, TIMM29, PSMA4, SLC29A3, MEMO1P1,
PSMA5, ANKRD20A7P, CYP4F29P, NUTF2, HAT1, RRP9, WDR54, RPL39P40, ZNF536, EIF4EBP1, CDO1, NDUFB6, BYSL, TOMM6, POLR3K, COA1, RFC4, G2E3, HNRNPA1P56, SDHAF3, GUCA1A, PAK1IP1, NOP10, FANCD2P2, POLR2I
